# Mtf2 (metal response element binding transcription factor 2)

Organism: Mus musculus
Source: RegNetwork

Targets (13):
BC018507, Eed, Ell, Epop, Ewsr1, Ezh1, Ezh2, Jarid2, Nap1l2, Rbbp4, Stk38, Suz12, Trim35
